LADIRATUZUMAB VEDOTIN
Homo sapiens, DGIdb

Targets (16):
- SLC39A6 (solute carrier family 39 member 6): binder; ChEMBL
- TUBA1A (tubulin alpha 1a): inhibitor; ChEMBL
- TUBA1B (tubulin alpha 1b): inhibitor; ChEMBL
- TUBA1C (tubulin alpha 1c): inhibitor; ChEMBL
- TUBA3C (tubulin alpha 3c): inhibitor; ChEMBL
- TUBA3E (tubulin alpha 3e): inhibitor; ChEMBL
- TUBA4A (tubulin alpha 4a): inhibitor; ChEMBL
- TUBB (tubulin beta class I): inhibitor; ChEMBL
- TUBB1 (tubulin beta 1 class VI): inhibitor; ChEMBL
- TUBB2A (tubulin beta 2A class IIa): inhibitor; ChEMBL
- TUBB2B (tubulin beta 2B class IIb): inhibitor; ChEMBL
- TUBB3 (tubulin beta 3 class III): inhibitor; ChEMBL
- TUBB4A (tubulin beta 4A class IVa): inhibitor; ChEMBL
- TUBB4B (tubulin beta 4B class IVb): inhibitor; ChEMBL
- TUBB6 (tubulin beta 6 class V): inhibitor; ChEMBL
- TUBB8 (tubulin beta 8 class VIII): inhibitor; ChEMBL
